# Pericyte:Brain

Organism: Homo sapiens
Source: Enrichr library CellMarker Augmented 2021
Set type: marker genes of a cell type
Resource: http://biocc.hrbmu.edu.cn/CellMarker/

Genes (98):
ACTA2, ADAM33, ADAMTS2, ADAMTSL1, ADGRA2, ADGRL4, ANGPTL2, ANTXR1, ARHGEF17, BGN, C1QTNF1, C1QTNF5, C1R, C1S, CALD1, CCDC80, CDH11, COL12A1, COL14A1, COL15A1, COL16A1, COL1A1, COL1A2, COL3A1, COL4A1,
COL4A2, COL5A1, COL5A2, COL6A1, COL6A2, COL6A3, CRYAB, CSPG4, CXCL12, DCN, DDR2, DPT, EDNRA, EFEMP2, EHD2, EMILIN1, FAP, FBN1, FIBIN, FMOD, FN1, FNDC1, FSTL1, GLT8D2, HSPB2,
HSPB6, HSPB7, HSPG2, HTRA1, IGFBP5, ISLR, JPH2, LAMA2, LAMA4, LMOD1, LTBP2, LUM, MEDAG, MFAP4, MMP2, MRGPRF, MXRA5, MXRA8, NID2, OLFML3, PAMR1, PARVA, PCDH18, PCOLCE, PDGFRA,
PDGFRB, PDZRN3, PHLDB1, PODN, POSTN, PRRX1, SLIT3, SNAI2, SOD3, SRPX, SRPX2, SSC5D, SULF1, SVEP1, SYDE1, SYNC, TAGLN, THBS2, THY1, TIMP3, TNC, TNS2, TPM2
